GPR32 IDG GPCR ARCHS4 coexpression
Homo sapiens, Enrichr library ARCHS4 IDG Coexp

Set type: genes whose expression correlates most with the named gene across public RNA-seq samples
Resource: http://amp.pharm.mssm.edu/archs4

Genes (299):
FAM90A17 CTB-47B8.5 RP11-820K3.3 SELENOV SETP21 SLC9A3P3 LMO1 SERINC5 CABP4 GPR52 PLPP2 RP11-728K20.1 ZNF891 GOLGA8R KLHL36 GHRHR CNN2P1 RP11-491H9.3 PDCD6IPP2 ERN2 AC006994.1 MED18 RP11-635N19.2 EIF5P1 GZMOP
GTF2IP14 CHRNB3 AC007389.1 LY9 LRRC36 RP11-177A2.5 INO80C NOXO1 NUDT7 CTC-250P20.2 TRBV23-1 AC004158.1 AD000091.3 MTND1P9 IL34 CAGE1 RP3-415N12.1 RP11-638I8.1 TJAP1 TYW2 FBXL20 LHX6 ZNF850 RP11-529F4.1 DCAF5
RP5-1041C10.3 NUAK2 ATAT1 PHKA1P1 CA6 TRBJ1-4 FLT4 GPR61 SHANK1 ADCY9 KRT18P8 CTC-559E9.6 ATP6V0D2 CTNNA1P1 CCNYL2 IHO1 CD24P4 PCDHB15 NDUFB4P2 SCAND2P LRRC52 MTCO1P15 SLC35G6 CA5A SLC16A7
WFDC8 TRIM66 PAPOLG KRT18P27 ZNF683 CTD-2301A4.1 VMA22 GGNBP1 RPL21P32 COG8 TMPRSS11F RP4-800G7.2 GPR107 CYP2AB1P ANKRD26P3 ORC2 SPATA21 ZNF33B BNIP2 CTD-3006G17.2 TUBBP2 TMEM192 TRBJ2-2 AC092835.2 MTND4P23
FAM221B RP11-834C11.7 RP11-163O19.8 PMS2P11 RP11-356C4.6 RHOQP3 IGHV5-78 RELCH TSSK4 RPL41P2 F2R RP11-613F7.1 IGLC6 ATP5MGL TINCR VPS39 NT5C1B MAP2K4P1 RSPH3 RP11-309L24.4 SLC27A5 RP11-65E22.2 GJC2 SLC38A11 AC074141.1
VWA5B1 THA1P ANTXRLP1 ANGPT1 SLC60A2 HMGB1P16 RP11-339B9.1 KRT18P40 PSAT1P3 RP11-91J3.1 BNIP3P28 DBT H4C12 CTB-159G17.4 RP1-317E23.6 AC104451.2 C4orf36 TAF8 AC066615.1 HNRNPA1P16 MPDU1 ZNF182 RP11-142L4.3 ZNF20 AC003006.7
ZSWIM3 EPHB3 HNRNPUP1 ELOBP4 IGBP1P4 CMTR2 CICP13 AC090958.5 KB-1582A10.1 C17orf75 RP11-160C18.2 RAP2B AL022237.3 CCNB1IP1P1 SMARCE1P5 SPA17 COX6B2 RP11-492I2.1 CTD-2651B20.5 OPHN1 ZNF506 IGHV3-62 EIF3KP1 FAM238A XKR9
AC016629.7 CTD-3145H4.1 RIPPLY3 ATP5MC2 PRDM13 COL4A3 IARS2P1 RAB3C RPL31P56 AC005281.1 KHSRPP1 METTL2B MTND1P10 FDPSP2 PHB1P3 RP11-1212A22.7 GSG1 LOXHD1 RHOQP2 RPL21P54 RPL7P9 OTOP3 RP11-317B7.2 RP1-149A16.16 LINC02210
TLCD2 NPAP1P2 GALR2 RP11-134G8.6 BKGD B4GALT6 LL0XNC01-221F2.2 RP11-478C6.2 PDZRN4 FAM110D RP11-493G17.4 SLC16A9 RP11-69H7.2 ZNF233 OR7A5 WDR64 ZNF445 AC103563.4 RP11-26J3.4 RP11-252I14.1 CDC27P3 TUBAP1 CHRNB4 ADM2 CTD-2244C20.1
ZMYM2 CCDC43 RAD1P1 RP11-447H19.4 RP11-255H23.5 DLX1 FUT1 RP11-687F6.4 NBPF25P LDHAL6EP RP11-428P16.2 DNAJB13 PKIB SNX29P2 AC007256.5 RP11-101E5.7 RP11-215D10.1 RP11-51O6.1 MORF4L1P1 PNLIPP1 MYB RP11-321E2.2 ZNF716 TESK2 WNT16
RP1-161C16.1 GLOD5 AC104057.1 RP11-265B8.5 DDX18P5 GPR152 RP11-153I24.5 BTBD17 PIK3R3 ALG10B HES6 PIP5KL1 RP11-791G16.2 RP11-382H24.2 CALHM1 RP1-6P5.2 CMC2 RP11-468O2.1 ELL2P1 SDR39U1 TMUB2 CHFR YIPF4 RP11-493E3.1 TRAV13-1
AC010150.1 TRBJ1-3 EEF1A1P11 NUTM2A TRBJ1-6 ZNF791 INSL6 SDHCP4 ZKSCAN8P1 KRT8P41 BRWD3 DUX4L9 RP11-613G13.1 MCF2L2 CTD-2542C24.2 RP1-34L19.1 MYO3B EIF4BP2 FLACC1 SETSIP RP11-309L24.6 CHRDL2 NDE1P2 BOLA3P4
